phosphatidylinositol-5-phosphate phosphatase activity
Macaca mulatta, Gene Ontology annotations

Catalysis of the reaction: a 1,2-diacyl-sn-glycero-3-phospho-(1D-myo-inositol-5-phosphate) + H2O = a 1,2-diacyl-sn-glycero-3-phospho-(1D-myo-inositol) + phosphate.

Identifier: GO:0102091
Synonyms: phosphatidylinositol-5-phosphate 5-phosphatase activity
Parent terms: is a phosphatidylinositol phosphate 5-phosphatase activity; is a phosphatidylinositol monophosphate phosphatase activity
Aspect: molecular function
Evidence codes: IBA biological aspect of ancestor; IEA electronic annotation

Genes annotated directly (2):
- PTPMT1 (protein tyrosine phosphatase mitochondrial 1): enables, IBA; IEA
- SYNJ1 (synaptojanin 1): enables, IEA
